Organism: Homo sapiens
Source: DisGeNET, curated associations
Class: Congenital Abnormality

Associated genes (5):
- AQP1 (aquaporin 1 (Colton blood group)): score 0.30; CTD; 1 papers
- CFTR (CF transmembrane conductance regulator): score 0.30; CTD; 1 papers
- PKHD1 (PKHD1 ciliary IPT domain containing fibrocystin/polyductin): score 0.30; CTD; 1 papers
- SCT (secretin): score 0.30; CTD; 1 papers
- SLC4A2 (solute carrier family 4 member 2): score 0.30; CTD; 1 papers

Disease: Choledochal Cyst, Type III
UMLS: C1257797
